3-isopropylmalate dehydratase complex
Nakaseomyces glabratus CBS 138, Gene Ontology annotations

A heterodimeric enzyme complex composed of subunits leuC and leuD. Catalyzes the isomerization between 2-isopropylmalate and 3-isopropylmalate, via the formation of 2-isopropylmaleate.

Identifier: GO:0009316
Synonyms: isopropylmalate isomerase complex
Parent terms: is a catalytic complex; part of cytosol
Aspect: cellular component
Evidence codes: IEA electronic annotation

Genes annotated directly (1):
- CAGL0A00363g: part of, IEA
